Organism: Bos taurus
Source: Gene Ontology annotations
Aspect: biological process
Evidence codes: IBA biological aspect of ancestor; IEA electronic annotation

Genes annotated directly (2):
- HMOX2: involved in, IEA
- HMOX1: involved in, IEA; IBA

GO term: heme oxidation
The chemical reactions and pathways resulting in the loss of electrons from one or more atoms in heme.
Identifier: GO:0006788
Synonyms: haem oxidation
Parent terms: is a heme metabolic process; part of porphyrin-containing compound catabolic process
